Organism: Homo sapiens
Source: GTRD 20.06 (part 2 of 10)
Method: at least one ChIP-seq meta-cluster of the factor in the promoter, -1000 to +100 bp from the transcription start site

Bound genes, continued:
PHLDA2, ALDH1L2, ENSG00000280414, ENSG00000259676, VPS51P1, LMO7, KBTBD3, MAL, YEATS2, SERTAD3-AS1, OAT, AC011445.1, MBIP, TSLIG2, WWTR1-AS1, AC027307.1, NUP133, SLCO2B1, AL391863.1, AGPS-DT, AC103925.1, ZNF280B, EXOSC2, EXOC1L, RBM12B-DT,
APOBEC3B, GABRQ, UBXN11, TREML1, MTMR2, ENSG00000271173, BLTP3B, NGEF, ENSG00000272694, HES3, LINC01690, AC027243.1, COL4A2, DCAF13P1, HSP90AB1, MIR205HG, WNT3A, TEPSIN, PARS2, ARSB, MIR3691, UGDH, PKN2, ARHGEF9, TRIM16,
GJA5, LOC105379350, ENSG00000279908, PHACTR2, SLX4IP, CXXC4, NKX1-2, AC007861.2, ZNF234, CD58, AC002480.2, ENSG00000235141, AC087565.2, IDH1, RFXAP, RNU6-1339P, DNAJC21, AC011509.2, ENSG00000268790, IL22RA1, TSC22D1-AS1, AKR1B1P1, SETD5, ATP6AP1-DT, ENSG00000246898,
SMG8, QSER1, ZNF480, LINC01168, CDC42BPA, LOC101929408, ZNF860, PIGA, RPL17-C18orf32, THBS1, TYMP, PTGFR, ZCRB1, ENSG00000258691, AC021818.1, HDAC5, PIDD1, COPRS, TBP, SUMO2, KIF27, MAP2, ENSG00000252211, LOC102724159, RNU6-625P,
LINC02945, DTNB, ZNF205, PNPT1, LGALS7, ABHD12, GINS2, AL358473.1, MYB, LINC00996, PHGDH, ENSG00000149557, PPP5D1P, SIRT4, MYMK, RRAS, GLYCAM1, LLGL1, EOLA1, PPP2R2D, H2AC21, TRIM51FP, HP1BP3, MAP3K2, CNOT7,
MIR200B, ENSG00000280734, CKLF, IGLV1-36, CTAGE13P, FAM167A, IGLON5, AC005606.2, LINC01728, FRG1CP, PCGF5, CSKMT, MT1JP, LINC02372, ZNF426, CTBP2, TMEM209, ENSG00000225398, CNTLN, DENND4A, HOXB4, TUBB7P, GHRH, DOCK11, BECN2,
LINC02284, FASTKD4, ORMDL3, TRIM52, TRIM28, AP001267.4, PTPRN2, PFKFB3-AS1, LLPH, COL25A1, HMCN1, FAM3A, ITPR1, IQCH, UVRAG, ENSG00000239828, ZNF257, RAB7A, BATF3, ENSG00000264187, ZSCAN2, FILIP1, TRPM6, LSM8, C10orf67,
ZNF468, SMARCD2, IFNGR2, NKPD1, PARP15, MOCS2, ENSG00000251680, TRIM11, CHD8, GPC4, PCNX4, PRC1, SLC25A26, SULF2, KLHL11, ENSG00000270343, KRIT1, MIR3150BHG, ZNF835, NCKIPSD, ADGRA3, PIGW, RNU6-526P, AFAP1L2, MGAT3,
SKA3, BAZ1A, ENSG00000257319, PIGC, ENSG00000230427, PLXNC1-AS1, AC009108.3, TATDN1, PRRT3-AS1, RAB3A, TRAV4, C2orf68, SIN3B, RPL37P25, CYP20A1, PGA5, TMEM41B, AMOTL2, ENSG00000281620, AC012306.2, UBALD2, EPC1, PTCD1, IRAK1BP1, HES5,
GRAMD1B, TMEM64, LINC01494, UACA, SYNJ1, AJUBA, COL19A1, RNU6-1219P, GTF2F2, ADGRL1-AS1, IMPDH1, CCDC174, DNAJC27, PBLD, IRX6, AC093627.3, EIF3I, ENSG00000232739, PPP2CB, OPN5, PARP12, ENSG00000213690, DPM3, AC034229.1, SLC38A12,
AC006116.5, NF2, MOB3B, ENSG00000224897, ENSG00000253822, ENSG00000266899, NDUFAF8, C1orf21-DT, PLK4, PYCR1, PCSK6, LRRC46, ARHGAP21, SYN1, AC018553.1, ENSG00000250343, ENSG00000204662, FBXW4P1, ENSG00000280916, FABP7, ENSG00000231722, AC010654.1, ENSG00000236540, RPL13P12, PRR14L,
PCGF6, RTN4RL1, GEMIN7, PACC1, ERAL1, H4C16, AC114956.1, POLR3H, CAPN10-DT, RIDA, METTL26, GRB7, ENSG00000262583, CDK8, LOC100652758, AL355102.5, SLC25A51P4, LEF1-AS1, OR5S1P, MT-TY, TENT5A, RNU7-200P, SPMIP5, SLC12A4, TMEM109,
SOCS4, AC119677.1, MIR4280, RAC1P7, RN7SKP155, AATF, ADRA1A, TRAPPC1, ERGIC3, ENSG00000277188, EML4, AC113391.2, MS4A3, MDH2, SIRT3, VAPB, GMFB, RN7SL491P, ENSG00000264488, RNU6-777P, ABCA4, ENSG00000271380, PRKG2, POLM, CLEC2L,
ENSG00000213962, ENSG00000229858, MIR670, MARCO, ENSG00000283299, MTCO1P23, ATOX1, LINGO1-AS1, SARM1, ZNF724, EPHA8, ZNF850-DT, ENSG00000230658, ENSG00000253800, AC010542.5, PTS, TFF2, RPL36, ENSG00000167774, TTLL6, CUL1, AC005046.1, ENSG00000270132, UNC119, RNU1-30P,
RBBP7, TEX26, WDR7, AC012150.1, C19orf47, RFX3, ENSG00000235108, ENSG00000272931, MIR6792, NDUFV1, HIF1A, ZNF639, SQOR, AC087672.1, TMED3, RSPH9, ENSG00000233511, CREBZF, GEMIN5, AL139412.1, AKR1A1, DRC12, SIRPG, ENSG00000256966, GNS,
TCF20, IFT81, LOC105374780, CACNG6, CLN8, ALDH1A3, FRRS1L, TMEM165, GATC, CCN3, AL359694.2, MTND3P20, SOS2, ANKRD18B, FAM151AP1, LINC01013, TXNRD2, SCHIP1, ILDR1, GREB1L-DT, SGK1, GRM1, KCNN4, ADRA1B, CASP2,
TRIM58, PTCHD3, EPSTI1, UBE2F, ENSG00000231099, MRGPRX5P, ENSG00000241993, PRMT8, IGSF8, ENSG00000254774, ENSG00000248337, ENSG00000267278, EIF3K, AVPR1B, AP4S1, ENSG00000235090, FRMPD4, TGOLN2, AC021188.1, VWA3A, AC012073.1, BCDIN3D-AS1, RFESD, LOC100421330, ENSG00000236773,
ZRANB1, PRAG1, TARID, IFITM3, RPL39, RNA5SP56, AP006287.2, DONSON, ARHGEF2-AS1, PMP22, LCMT2, BTG1, SLC16A10, CPVL, LEFTY2, RNA5SP420, CEP250, ENSG00000151067, ENSG00000258704, EIF3F, CYP2U1, CDK19, ENSG00000258741, GADD45GIP1, ENSG00000272645,
RPL34P16, TIMM29, ZNF501, FBN1-DT, OTOP1P1, MIR378E, MLX, ENSG00000229288, HIBADH, ARL8B, HPF1, ZNF276, AL162713.1, ERP44, RIOX1, ZNF610, OR7G2, ENSG00000278998, TESK1, ILK, FAM88B, DGAT2, ENSG00000274020, ENSG00000266188, TTK,
FANCB, NAALAD2, BHLHE22-AS1, MZT2B, ATP6V1E1, ENSG00000260093, CCDC170, ZNF436-AS1, IL7, FABP5P5, OTOG, TMC2, CASK, AC091493.1, PAQR3, VCP, POU3F1, RPSAP28, AL008733.1, C3orf85, UTP15, LOC112268270, TRMT9B, AC090617.1, RBFOX2,
RBBP8, MON2, ENSG00000279097, AC073508.3, HEPACAM2, GNL3, PPP4R4, AC025244.1, RIT2, CTPS1, TMEM87B, VIRMA, HTRA3, UNCX, COPS4, AL603840.1, ENSG00000234076, SART3, ENSG00000267799, TMEM160, CUL2, HOXA6, SEC22B, YAP1-DT, ENSG00000283582,
LASP1, C7orf78, RAB3IL1, AC013356.2, MTX3, C1QTNF3, BTN2A2, INPP5K, LOC124900228, EEF1A1P34, EFCAB8, YRDCP3, WFDC21P, SKOR1, CYP51A1, ENSG00000235282, EVX1, DMTN, LOC107985101, AC040170.1, KCNK5, RELB, KLF6, RAD51-AS1, MYO7B,
ZFHX4, H2BC17, WDR24, ELMO2P1, IGLVV-58, ZBTB4, LOC105372969, STYXL1, CCDC159, FCRL4, LOC124900285, AC011700.1, LOC101928053, MYO1B-AS1, MPEG1, HMSD, TEN1-CDK3, GPR26, MYO1E, ZNF865, MIR187, PDK2, TSPAN3, RSPO2, AKR1C2,
MPPED2, GGA2, ATOSA, MCRS1, ZNF566-AS1, CCDC38, FOXD2-AS1, RFX5, RNA5SP266, LARGE1, AL022323.4, RNU1-5P, LINC00160, SLC26A11, HPAT5, LINC00654, ZNF524, SERF2, L3MBTL3, EHMT2, LINC02153, NR1I2, LOC105371597, ST8SIA3, SMARCC2,
RNU6-1209P, ENSG00000259347, AP001208.1, ENSG00000279346, RPL26L1-AS1, AC122710.1, COA5, ENSG00000233733, AC080038.2, FAR2-AS1, RAB3GAP1, WDR12, MIR6814, SEMG2, HLA-V, SEC61A2, FAM217B, ENSG00000230438, CCDC190, SLC1A7, DDIT4L, LOC101929609, TMEM114, AEBP2, NAALADL2,
AL109614.1, AL596325.2, AL354811.1, ENSG00000275613, TRIM69, LTA4H, RN7SL688P, NTNG1, MYO1B, RUNX1T1, ENSG00000271741, HOXA1, AC145285.3, GNAL, SELENOS, ITM2C, STING1, RNVU1-14, MSRB3, PLPP2, CACNA2D1, CCDC144NL, GOLT1A, CCNT1, ANKRD26P3,
ENSG00000282381, AC073133.1, AC004241.3, C16orf54, AVL9, TRPM1, RN7SL793P, CDK4, PPT1, UQCC2, HLA-DQA1, PNMA8A, AC068898.2, NFRKB, NOC2LP1, EOMES, VILL, ASIC2, PPP2R1B, ENSG00000234104, SLC6A12, TECPR1, MIR1299, ENSG00000271099, FGF18,
DNASE1L3, PARM1-AS1, TM9SF4, ENSG00000256151, AP000769.2, PLAUR, ENSG00000228174, PHOX2B-AS1, RAB12, LINC01029, BCL2A1, BCAT2, ENSG00000271654, ZNF529-AS1, TRAV26-2, UQCRC1, ENSG00000218772, REXO5, ENSG00000227492, MAST1, ENSG00000273299, HSPA7, PHF13, ST14, SLC30A9,
ENSG00000225046, OTUD7B, HEATR5A-DT, ATG5, ENSG00000248821, ENSG00000264668, OTX1, STAG3, CPEB4, RNA5SP491, ENSG00000258633, HMGCS1, ENSG00000282682, DBT, RNF185, LINC02470, PPID, FBRS, AC026462.4, TRAJ54, ENSG00000257576, RRP12, SNX24, AC016813.1, ENSG00000279030,
RPS6KB1, EIF4B, EHBP1-AS1, LOC124907878, ZNF28, MIR4525, ZNF8, KLK4, ENSG00000236164, EDA, RPL7AP25, LINC00870, PDGFA, PPIAP76, AC009097.4, AC015908.3, MT1B, PALD1, ACTMAP, ENSG00000267480, HNRNPA0, MME, EIF2B3, FAM161A, RAB4B,
LAIR2, LTBP1, TEKT4P3, DGKB, C9, DNAJC9, LINC02995, CTRB2, UQCRHP1, CBR3, KRTAP1-5, CNRIP1, RNU4-29P, LINC02983, MYRIP, ENSG00000261197, ENSG00000235286, ZDHHC5, RNU1-94P, AHCY, COL1A1, AL672277.1, CFAP100, SSBP1, DOP1B,
PXDNL, STN1, MED18, CEP170, ENSG00000253945, ENSG00000124224, AL157392.3, WDR36, AC011410.1, JADE3, KCNJ5-AS1, GLRA3, RN7SL538P, LGR5, COL7A1, ENSG00000266256, TPH2, CPA5, ENSG00000276141, GFY, NUDT19, GALP, FOXD3-AS1, RAB6A, FGF17,
ENSG00000258590, SAMD4B, ENSG00000196933, RN7SL551P, SLC25A5-AS1, MIR124-1HG, MAPK6, CCKBR, H4C6, FBXO25, MFAP1, PEA15, LINC01558, ENSG00000257433, FIZ1, RPP38-DT, ENSG00000231304, ZDHHC13, KCNMB4, HEBP1, SENP3, ENSG00000268034, LINC02747, RPL31, ARHGEF33,
BZW2, AC012178.1, IFT46, RACK1, EVL, LOC122539214, AC027277.2, CCL4L2, AL158055.1, SLAIN2, ZNF461, LINC02285, CDC20B, ENSG00000250850, ENSG00000215381, ENSG00000267268, BCR, SAPCD2, AC021739.5, RPA1, RNU2-17P, TP53AIP1, STYXL2, AC008622.2, PPFIBP1,
SYNE3, H3C9P, EXOSC8, PPA1, SNORD4B, MAGI1, ENSG00000232815, KLRG1, AP000347.2, DSCR10, ENSG00000255054, LOC105371083, AC005304.3, GRM3, ATP2B1, SIPA1L1, AHSA2P, HECW2, CGNL1, NUP85, SLC1A1, ENSG00000278621, RNA5SP109, SIRT1, SPATA4,
RN7SKP26, TMEM252-DT, EIF2S2, FUNDC1, POM121L2, TXNRD3NB, SCG5, NUDT16, ENSG00000279799, ENPP4, AC087463.2, AC105219.2, RHBDD3, TOMM5, ENSG00000277511, FEM1C, ENSG00000267395, SHMT1, AC148477.2, MLF2, SNTG2, RNF19A, IGLVI-68, ENSG00000212395, MGC12916,
ARHGAP32, MIR4520-1, STOX1, UBXN2B, RN7SL833P, ACTL6A, TH2LCRR, KIF26B, PRDM10, FBXL6, LNCATV, BGLT3, LINC02044, PREX2, ENSG00000259080, LYZL6, C2CD3, ENSG00000282996, MIR4727, ENSG00000267500, RNA5SP112, ENSG00000266009, ALDH8A1, AL121760.1, PCDHGA7,
ENSG00000213721, CEMP1, MAF, HDAC10, ENSG00000255104, DHX40, AC079336.1, S100A6, HNRNPL, SF3B4, CMAHP, MIR2467, ZFTA, ENSG00000232903, FXR2, C6orf118, NEK9, AC006511.4, RNU6-532P, EPHB6, CEROX1, ENSG00000279774, TATDN2P1, AC009336.2, VIM-AS1,
LINC01654, CCR4, NPSR1, AC079031.2, CADPS2, REXO2, ATP6V1G2-DDX39B, ERCC1, TAF3, RPS7P9, BEND7, YIPF5, GALNT7-DT, MRGPRX10P, ENSG00000280129, SCGN, MIR3928, RPL35P9, SLC18A3, CYP11B1, MAPRE1, PCNX2, NFKBIA, SCDAL, AL136982.7,
TMEM164, ADI1, ENSG00000281883, AC074131.1, MAT2B, LRRC49, SLFN12L, ORAI1, LINC03022, ENSG00000269800, PKIA, TBC1D8-AS1, RBM34, EYA2, AC015878.2, P4HTM, MSMB, AL136982.2, LINC02538, HYCC1, ENSG00000278292, ODF2-AS1, LINC02682, WEE1, YPEL4,
CNBP, IL12RB2, ENSG00000259164, ENSG00000235887, RASD1, ENSG00000282100, ENSG00000223117, CRYGD, LOC100131557, ENSG00000232504, GSKIP, LINC01107, LOC100420944, RPL21P117, CKLF-CMTM1, GNA13, CNTN4, ENSG00000252045, AP003900.1, PKD2L1, TYK2, GPR158, DCP1A, SLC35F6, RNVU1-17,
DNAI1, LINC01623, MRPL21, CFAP46, RNU6-923P, LOC105369995, RCC2-AS1, AC093072.1, ZEB2, AC092279.1, LOC124901075, FAM66B, LINC03009, ENSG00000233871, ENSG00000268847, BRSK1, CTSV, PTH2, IL4I1, RUNDC3B, NR2F2-AS1, REL, SLC10A7, ENSG00000213247, MTRFR,
AC011726.2, ATP6V0CP3, NEK2-DT, ENSG00000279858, AC051649.1, ADGRL4, AL121999.1, OR52H1, AC013472.2, SST, ENSG00000267986, ZNF484, RASA2-IT1, AP3S1, HDHD2, KSR1, DLL3, PLEKHM3, ENSG00000272969, TXLNGY, LINC02980, AIRIM, BCS1L, RBPJ, HIRA,
MRPL12, AL049795.2, AL391422.2, AC078883.2, TMEM86A, DAW1, RNU1-31P, CALB2, MIR3914-1, TEX2, ENPP1, AC092068.3, MIR124-3, AL022323.5, ENSG00000235159, ENSG00000226030, TMSB15B, ZNF101, HORMAD2, AP001412.1, MSC, RNU6-398P, AP002893.1, TTC9-DT, CFL1P1,
PLA2G12A, GRHL3, ENSG00000233962, AL133232.1, ASTE1, BLZF1, KLHDC4, RRAGC, SIRAL2, ENSG00000255163, ENSG00000250256, RPL8, AP001033.2, SNORA17B, TMC5, LINC03042, ENSG00000232350, GMDS, CELF5, ARRDC5, ENSG00000230614, ENSG00000229747, CA11, ENSG00000224465, RPL21P26,
FAM47E-STBD1, ENSG00000225712, AC097532.2, PLEKHF1, LIMS2, IRAK3, GPR78, ENSG00000283321, FAM24B, ANKRD13D, UBASH3A, ENSG00000215887, EOLA2-DT, ALG5, ALX1, ENSG00000279613, ENSG00000267299, HRCT1, RNPC3, ZNF510, TCF12, CDH23, KCNT1, PGAM5, NUDT18,
ENSG00000280022, HSH2D, VIM, MMP15, CKAP2-DT, AL021707.8, PBX4, BCAP31, CRYZ, NXPE1, GYG2, LOC124900341, ENSG00000280014, PPIAP56, GPRASP2, MIR4634, AL360169.1, ENSG00000215158, ENSG00000232554, ENSG00000224751, AL135960.1, HCG18, ATP8B5P, ART2BP, ENSG00000227753,
SORL1-AS1, RASSF2, NRROS, ENSG00000259826, ENSG00000218596, VPS33B-DT, HIGD1AP8, CLEC3A, TTC21B, HAS2, JDP2, FGA, SLC10A4, LINC00954, AC132872.2, LOC101928628, ENSG00000230140, ENSG00000280061, RAG2, ENSG00000223741, ENSG00000234816, CLTRN, RMRP, AF111167.1, GIPR,
LOC105379030, AC078929.1, AL512604.3, RN7SL263P, ENSG00000226683, PYM1, SEZ6L2, ENSG00000279227, DLX4, PFKP, ENSG00000280254, DHRS4L2, LINC02268, FMO7P, ARV1, MIR4472-2, LINC00574, WFDC2, HAGLR, ZCCHC18, AP2A1, ENSG00000225558, AL139288.1, GDF9, TSPAN17,
UIMC1, FLVCR2, ENSG00000235782, DPH7, RNU6-92P, MTND3P17, OTUB1, FRA10AC1, CFAP119, RAMP2, NDFIP1, EDC4, AL022396.1, CTAGE12P, YBX1P4, ANKRD13C, LOC100422640, PGF, TRAJ38, CCNC, SLC6A4, AC009812.1, RN7SKP115, ENSG00000254333, UNC5CL,
OPLAH, C13orf42, LOC100419092, AL606970.1, TTC12, ENSG00000262670, TSPAN10, C9orf72, MTCO1P12, FER1L5, BAP1, LINC02212, MIR4277, ABCA2, ENSG00000274114, ENSG00000230530, C6orf62, IGKJ1, SCARNA17, TCAIM, CTCF, MYOZ3, NPHP4, NREP, L3HYPDH,
ZNF317, DANCR, ZNF565, RNF151, AL022067.1, PAOX, SNCA, IGKV4-1, ENSG00000233542, ZNF557, ENSG00000258816, CACNG1, ENSG00000272752, AC006449.1, SLC25A33, DNAJC24, CHST8, RPL18AP16, MYL9, MAP3K3, ENSG00000242943, TBR1, NIFKP2, KLHL25, ATP6V1F,
SOX9, PGPEP1L, ABI2, MCOLN3, LOC124904542, USF2, AC020659.2, ENSG00000236323, MKRN2OS, ENSG00000283155, ENSG00000229519, LOC124903639, FBXW9, DPYSL5, ASB7, MTCO3P12, IP6K2, CEP78, PARVA, AC009163.7, PLEKHA5, ADGRF4, CRYBG1, RPS2, NMUR1,
TAX1BP1, ENSG00000233118, MPDZ, CERS6, TFRC, ANKIB1, CTNNBL1, ENSG00000229922, AC005329.2, KDM4D, VAMP2, HLA-G, ENSG00000239967, EEF1A2, DARS2, PEX3, KPNA6, ENSG00000255315, RNU6-64P, REEP5, MEGF11, USP42, AC069209.1, HOXA10-AS, ERICH4,
PAIP1, AC073896.4, ENSG00000260782, SPATA42, TATDN2, ENSG00000232486, RNU105B, PITX1-AS1, RHOT2, SPATA19, GLB1, ENSG00000255835, AC010247.2, CYP1B1, EEF1A1, SYT15B, ENSG00000248568, TFDP1, TUBB2A, NLRP6, ORMDL2, GCLM, ABRAXAS1, RPL7P12, ARHGEF39,
CENPVL3, SSH1, PIGL, CTPS2, ENSG00000274256, RPS10P6, RRP15, AC073569.3, RNVU1-23, SP100, CBX1, TADA2B, AVP, ENSG00000266575, PDPR, ZNF816-ZNF321P, ZNF808, MIR1-1HG, AC079414.1, UTS2B, FBN1, MIR4716, OR8F1P, ZFP57, PSMD9,
HMGB3P22, ZMYND8, RNU6-932P, STRIP2, AC010504.1, TTC28, HELQ, ENSG00000252461, HMBS, AC010485.1, AC114776.1, ENSG00000279719, ENSG00000230865, ENSG00000272619, A2MP1, AC099524.1, RN7SL380P, RAMAC, ZNF213, LOC100133252, LINC00552, LOC401442, MRPL16, AL357314.1, ENSG00000258072,
RUSC1, TIGD7, TRIP4, BTN3A1, ENSG00000201384, MSX1, NLGN4Y, AC137590.1, LOC105375861, ENSG00000275834, HK2-DT, CREB5, ENSG00000263787, STAT5B, H2BC21, SSR4P1, CYTH1, ENSG00000177261, ENSG00000226878, C14orf119, KCNS3, ZC3H11A, MMADHC, ENSG00000215146, HDAC1,
ZCCHC14, CEP164P1, PIP, ENSG00000225138, ENSG00000231302, SPNS2, CHCHD10, LINC02120, AL390718.1, PPP1R16B, CBLN4, ENSG00000263829, ABO, TESMIN, ZNF853, PTPRO, ENSG00000274547, NFYA, SCN9A, TPPP, AL596442.2, VSX1, AC134682.1, RDH8, PRKAA1,
RNF14, RAC1, CISD3, ENSG00000275772, OXNAD1, PNMA6F, LOC402229, AL596087.3, NTAQ1, ENSG00000234261, AC108125.1, PPAN, ENSG00000216624, ENSG00000279850, CYP2S1, ENSG00000235663, HMGN1, ENSG00000262120, LOC105370764, SLC7A6, FAR2P1, BCAS4, ENSG00000260549, DLX2-DT, LINC01923,
NTN4, AC016773.1, BEX3, TMEM38A, NFATC1, CCDC117, ITGA9, RPL17P15, AC008738.5, AL356218.1, ENSG00000215464, C16orf95-DT, ENSG00000255973, CCR5AS, ANKRD27, INSRR, ENSG00000205361, SPPL3, RN7SL441P, ENSG00000248511, RBFA, METTL14, EXOC6, TMEM161B-DT, ENSG00000236549,
IRAG2, SIX5, AC093382.1, THOC1, RN7SKP186, ENSG00000282033, MIR3142HG, ENSG00000179038, FUCA2, NKAP, MAP2K3, RREB1, MTHFD1L, LINC02032, ACKR5, PACSIN3, PTDSS1, LRP12, LTO1, CRLF3, ZSCAN5A, PTCHD4, HABP4, ALKAL1, MAP4K3-DT,
KCNAB1-AS2, PPP2R3C, RASGRP4, ENSG00000227416, WDCP, SHH, DENND6A-DT, BTNL12P, ENSG00000233105, ENSG00000183929, SPINT1, LMBRD2, ENSG00000230415, TROAP, OLA1, ENTPD8, F12, ZNF77, ENSG00000249017, ALK, ZNF337-AS1, ENSG00000227497, CEP120, H3P1, RPL7AP26,
FAM242A, TMX3, RBFOX1, LYST, MAP1B, EIF1B, GUCA2A, USP8, ZNF496, ENSG00000283587, ENSG00000219790, LOC101927495, DIMT1, SLC39A10, DHX32, GNAI2, LRRC26, ENSG00000258655, ENSG00000258399, KLHDC3, IGHVII-53-1, AL360268.1, ENSG00000256673, AC004080.4, LRRC42,
SNORD115-34, MT-TK, AC010883.1, ROGDI, LMBR1, EPM2AIP1, ENSG00000228613, MED28P6, ENSG00000177337, ENSG00000253338, HCCS, LRBA, RPP30, ENSG00000254275, RNF14P2, THY1, GBX2-AS1, ENSG00000235386, ZNF112, SCMH1, B3GALNT2, GADD45A, KCTD3, OSMR, GPALPP1,
LINC01815, ABHD17A, RGS12, AC011445.2, ENSG00000260837, ENSG00000270822, CBLN2, IGHV4-39, STIMATE, F2R, GNA14, ENSG00000269035, ABCB7, MSANTD3, IGLVV-66, PARP9, LMAN2L, ENSG00000229106, TLX1NB, MIR4659A, CCDC184, KCND3-AS1, LOC105376034, CIPC, CDKL1,
KRT18P16, PCSK1N, AC007608.2, RASGRF2, ENSG00000242337, RPL7A, ENSG00000234279, KDM3B, TAL1, STX11, FENDRR, AC068473.5, FOXF2-DT, NPAS4, ZNF841, TCF7L1, ANAPC7, ENSG00000248459, LMBRD1, AL133467.2, ENSG00000223734, RNU6-148P, AL162151.1, ENSG00000219553, CAPN5,
FBN3, MAPK9-DT, ALG11, STRBP, ATG10, SLC22A2, HARS1, RPL36P7, RBMXL2, ASL, ENSG00000244649, AC018437.2, CFAP210, AC105180.1, ZSCAN25, TRBV8-1, RGS17, AC106795.2, SLAMF9, LINC02907, AL035415.1, AP001469.3, GINM1, SLC25A4, ATG16L1,
FAM111B, WIPF2, KDM5A, AC005736.2, TMEM119, RBMXL1, SNCA-AS1, CYB5R5, VLDLR-AS1, TNIK, ENSG00000204121, ENSG00000253348, PDCD7, TBC1D31, FANCI, ZNF507, ERBIN, TOB1-AS1, LHX6, ENSG00000277468, DNAJB7, NACAD, AP007216.2, FAM219B, CCDC86,
TNFRSF21, ENSG00000255556, CERS3, RBM20, ENSG00000270136, GPR132, CPSF4L, FN1, EID2B, C5orf22, AFAP1L1, ENSG00000249898, NSMAF, RNF41, GABRE, COX14, C8orf90, CENPH, MORC2, ENSG00000268582, MT-TF, PUS10, PGLS-DT, AC016598.1, AC011462.4,
ZNF222, BCL2, ATG9A, SLC27A3, KCNK10, PROSER2, TWF1, AL590438.1, GALK1, CHMP1B2P, ENSG00000230695, FAM194C, SHOC1, PLCB2, Z82214.1, ADORA3, OXCT2, LINC02990, TUBA1C, ENSG00000276225, C10orf113, ENSG00000250728, MZF1, SSTR5, TAS1R1,
ENSG00000272916, CYP4A22, AC022447.2, CLCC1, ENSG00000132832, HSD17B1-AS1, ENSG00000237637, JMJD8, ZFP14, ARPP21, ENSG00000231243, ENSG00000258748, TMEM128, ENSG00000228323, FAM220A, LOC105375992, ZNF876P, ENSG00000275630, ENSG00000226074, PRIMPOL, AC104457.2, DLD, MRFAP1L1, ENSG00000224220, ZNF19,
ENSG00000185275, SNTB1, AL356311.1, OVCH1, SCGB3A2, BX284668.6, COG8, PRPF31, RPS8, ENSG00000269749, RNF207, ATP6V0A2, PDCL3, IGSF9, AC011468.5, SBDS, GPR146, C12orf57, ENSG00000230306, BPI, KLF1, FDX2, ENSG00000239911, FAM181B, AC012456.1,
H1-4, ENHO, SCYL1, FAM13A, BCO1, LINC02706, KLHDC7A, ENSG00000248884, THADA, RSRC2, USP25, SCAND3, ZSWIM1, PDZPH1P, AC026780.1, TELO2, RNF130, SVBP, ENSG00000233108, AATBC, NINJ1, MSANTD1, PIK3CDP1, RN7SL706P, CFAP70,
HAO2, ENSG00000255568, C6, ZCCHC10, PLXNA4-AS2, AP003550.1, AC092810.3, MIR429, LINC02299, ENSG00000231147, CARM1, ENSG00000112541, SLC38A6, TSSK6, LTAP1, ENSG00000250258, ENSG00000224968, CLUL1, AC109462.3, AC104758.4, AC025165.5, METTL6, DIS3L2, ENSG00000254027, ZNF226,
CCL22, ONECUT1, ENSG00000273345, CAND1, PDZD2, AC021491.1, LOC101928532, SNHG33, SAFB2, RNA5SP250, MTND5P33, ZNF589, ALDH5A1, SIX6, LINC01972, PHYH, TBC1D10C, CNST, ALPK2-AS1, SUPT6H, ENSG00000221891, NALCN, CDH4, KLHL15, ENSG00000253569,
TNF, FGD5P1, SRSF4, ENSG00000236827, MIR6068, ATF5, FTSJ3, TRIM14, SLC26A3, HTR3A, KIFAP3, NUTF2, TSPAN2, LINC01287, PLXNA4, DYNC1LI1, ENSG00000248293, ACTG1P21, STRN3, CCT6P3, ZNF195, PLEKHB1, UBE2N, ZNF571, TRIM25,
C12orf75, LAMTOR1, HPS3, PSCA, CDCA7P1, ENSG00000253340, BRD4, LITATS1, JADE2, AL354872.2, CRTC3-AS1, CHRD, SLC35F3, MRPL9, ENSG00000236431, CD8B, ELOCP24, KIF22, AL135902.2, TMOD2, ZFYVE28, NCAPH2, VSTM2B, UGGT1, ZCCHC9,
LINC01149, BRINP3, RASAL2, ENSG00000260795, RPS23, MPP1, KCTD20, BCL7C, TTC4, ENSG00000206828, ODAD4, VHRT, RPS9P2, CTSE, ZNF48, KIF20A, LOC105376314, ZSCAN5B, MTPN, ZNF287, DNAH1, ENSG00000279273, DTYMK, ANXA2, LOC105377797,
AC068418.1, AP000842.1, FER1L4, ATP5F1B, CRKL, SF3A1, HR, BLVRA, SMARCB1, AC112220.2, KCNAB1, ACTR10, PPP1R10, VAX2, THAP7-AS1, MACROH2A2, ZMAT4, LINC01144, GSX2, GTF2F1, MTCO1P3, RPL9P10, ZEB2P1, ARHGEF16, BX072579.1,
LOC105371401, OR2T4, HLCS-AS1, LANCL3, SLC4A3, MIR6854, AL050343.2, IL20, ENSG00000257052, IGFBPL1, CUL7, TUBGCP4, TOMM7, CROCCP2, UBE2B, OR51T1, AC007221.1, MT-ND5, INTS12, UNC80, ENSG00000261029, TMEM44, CAPG, AL353593.1, ZNF544,
LY6L, ENSG00000278181, AC025284.1, ZBTB20, ENSG00000248155, DIDO1, PCBD1, ZNF462, ENSG00000231018, MROH7, AC007922.3, MED11, SLC23A1, RAB40C, RASL11B, CIRBP, MELK, AC243585.2, ZBTB9, WDR73, GASK1A, ENSG00000249986, NOG, LNCTAM34A, ENSG00000233810,
ENSG00000258467, FARP1, LINC01310, CCDC122, RAP1GAP2-AS1, ENSG00000231170, GRK7, LINC00163, AP2S1, LOC101928499, PPFIA2, ERGIC1, ZNF239, ENSG00000236156, FOXD1, UNC13A, ST13, PRM1, GLUD1, ENSG00000256591, ZNF784, STX6, GSTA4, FOXN2, ENSG00000235035,
ZC3H12A, CATSPERQ, ZGLP1, LNCEGFL7OS, ENSG00000218363, COTL1, DDX11-AS1, AC005344.1, PPP4R3B, AC010223.1, NPTX1, RNU6-56P, ENSG00000231154, DBN1, HEXA-AS1, HYOU1, ENSG00000262772, CELSR2, EMSY-DT, RGS4, SYNGR2, NPTN, IRF1, LINC01511, TCEANC,
EFNA1, RSPO1, RGS7BP, USP2, MINDY1, ATP1B2, ENSG00000277828, HAUS6, ERICH6-AS1, H2AZ2, STRADB, RABEPK, TRDJ2, ENSG00000260778, OXTR, EN1, MIR7-3HG, PRKRIP1, NACAP2, VDAC3, LDHA, STEAP2-AS1, CEPT1, FRAT1, ENSG00000259475,
FICD, PCED1B, RELL1, ZNF831, ENSG00000267497, AL023881.1, MIP, PANX1, AC091133.3, COL21A1, XRN1, ENSG00000279415, AARD, IL17RB, AC068189.1, SLCO5A1-AS1, AC015802.4, ENSG00000223843, EIF3FP3, ACSS3, BLTP2, PGM5P4-AS1, DYNLL1P6, RPL31P59, SNAPC3,
MRPL39, ENSG00000279713, LOC124901197, LRRC51, CAMSAP2, QRFPR, ENSG00000279976, RNU6-132P, CRPPA, SRGAP3-AS2, C22orf42, IGF2R, ZNF25, FNDC4, RCAN2, MYL6, ENSG00000237212, RPSA, NUTF2P5, SLC39A13-AS1, GSTZ1, CCDC112, ZNF215, KPRP, LRRN2,
ENSG00000230290, ENSG00000270332, PRMT9, RPS4X, UQCC1, MIR567, SLC26A5, ENSG00000238164, IL18R1, SLC15A1, ODF2L, GLTP, DNAJA1, PCF11, ENSG00000233915, ENSG00000277469, OR14L1, OTOP1, NDUFS6, CPNE4, RNU7-84P, Vault, TNRC18, AC008525.2, MED1,
DMXL1, FP325332.1, ENSG00000281769, MUC3A, LINC02610, GCHFR, RNF227, AC010641.1, RFPL4B, MYNN, CHPT1, ENSG00000269667, AQP7, MIR193BHG, LOC100422300, AC026770.1, PYROXD1, TP53INP2, LOC124901858, ENSG00000229593, ENSG00000264058, TAF1L, MNMIP1, ENSG00000235943, LINC02963,
STAU2, PTGES3L-AARSD1, IMMP2L, MXRA7, MST1L, GSTA9P, CBFB, AL445218.1, EPHB2, LINC02749, RTN4IP1, TMEM147-AS1, PIK3C2B, NSL1, ENSG00000267322, MIR4652, ENSG00000197182, C7orf33, SLC13A5, LIAS, MLLT3, ADAM12, LARP4, AL359258.2, LINC01322,
LOC105376654, KCTD18, C16orf89, RBPMS, AQP6, INTS15, MOAP1, RNU6-8, LINC01788, G6PC3, ESS2, C4BPB, XK, ENSG00000251032, ENSG00000133961, ARHGEF10L, SLC61A1, RBPMS2, WT1, AC009396.2, SLC25A37, BRI3, ENSG00000253181, AL138767.1, RXFP4,
PDGFRB, BEAN1-AS1, TIMM23B, KCNQ3, ENSG00000235072, LINC01474, RRM1, NICOL1, ZNF749, ENSG00000250576, VPS51, ENSG00000251107, LINC02583, NUDT15, ENSG00000226767, RAB21, CNP, FHIP1A-DT, ENSG00000254789, CCDC92B, LINC02777, AC023790.2, SAMD9, ACY1, AL137802.2,
HNF1B, CYREN, SBF2, BBS12, HID1, HJV, GPR85, PRR35, ADPRH, SYTL5, ENSG00000268149, RFPL3S, RIPOR3, NOL9, DYDC1, JAM3, RIPK4, UFSP2, CLPP, FNDC7, LYPLAL1-DT, ANAPC1, POLR2G, BLOC1S5, AC048341.2,
ENSG00000263809, RN7SL771P, COX5A, ENSG00000224361, SRRM5, BTG3-AS1, ENO3, NUDT9, AC068790.6, ENSG00000236741, COL3A1, FCF1, SDAD1P3, ENSG00000226004, ARPC1AP1, KGD4, ANKRD30B, MINDY2-DT, LIMD1, LINC00161, YDJC, SMIM29, KCTD21-AS1, ENSG00000258917, LOC643381,
AC073957.1, CNOT6L, NOC2L, LINC01273, ZKSCAN2-DT, SORCS3, CYRIA, KLHL32, SLC4A7, POLR3C, SNX9-AS1, ENSG00000228782, COG7, ENSG00000225478, AL590648.2, ENSG00000239719, LYZL4, TAF1A-AS1, CCNYL2, ENSG00000267416, SCUBE3, INTS3, PER1, RRM2P2, ENSG00000257507,
YIPF2, HIVEP1, MTX1, PRELID1, ZNRF2, LYG1, SLC75A1, CNEP1R1, DPY19L2P1, ENSG00000132204, SUV39H1, LINC03050, TIRAP, IKZF2, LOC105371559, AC091544.7, ENSG00000279362, SYN2, AC007278.1, RAB3GAP2, MT1H, STK11, NPHP3-ACAD11, LINC00297, ENSG00000250377,
SHCBP1, ZC3H15, B4GALT3, MIR553, MED20, SLC7A2-IT1, AC025287.2, QTRT2, IFTAP, NBPF26, GTPBP2, PSMD14, AC087393.2, CCDC124, NCAN, ST3GAL3, MIR5188, LINC01593, TET1, ENSG00000223589, MIR6760, TSLIG3B, C11orf65, ECD, LINC01465,
DNAJC14, TTLL4, SF3A2, PABPC1, DIO2, CAT, TBCK, PSMC2, AC026950.2, CALR3, CCDC9B, TTC7B, MALRD1-AS1, NRIP3-DT, LINC02213, ENSG00000224357, RPL34P27, DDX55, CIB4, ENSG00000234928, MTCO2P23, CPEB2, ACP1, SNORD48, PHF21B,
TNFSF12, ENSG00000230138, HTR6, RAB11FIP3, CCDC163, ANGPTL4, AL445685.1, NDRG1, ENSG00000258690, PRRG3, XPR1, RNVU1-31, PIANP, PITPNA, ENSG00000275198, OSBPL10-AS1, ENSG00000261313, AC078962.2, RNASE4, AC007993.2, ENSG00000249149, IGKV2D-40, AC010907.1, LOC107985532, CIRSR,
AC008869.1, GPATCH2, ENSG00000235967, ENSG00000227671, TRUB2, VARS2, WASL-DT, DLL1, CCDC157, AP005329.3, NEMF, RIC8A, H2AC10P, ENSG00000277013, AC009803.2, SERP2, SLC27A2, ENSG00000279128, SLC39A3, LOC105372424, AC010632.1, DNAAF8, AC007228.1, RN7SL845P, AL163974.1,
C11orf87, LOC100420514, NEUROG1, IL17C, ENSG00000237001, ZDHHC24, TEX26-AS1, ENSG00000227398, DNAJC8, VPS36, ZMYND10, C19orf44, ACER3, SVIL-AS1, CKMT2-AS1, ENSG00000236779, CCSAP, FAM86C1P, C1orf122, DLGAP4, NOVA2, MIR595, AC006450.1, DYNC2H1, ZDHHC23,
FBXL14, EFR3B, ENSG00000213997, CFAP100-DT, MIR30C2, GTF2E1, KRT28, SSPOP, EMG1-1, GIT2, PLSCR3, C8G, THPO, AL512288.1, ICA1, ENSG00000243479, LOC107986448, URGCP, AQP5-AS1, MBD5, RNU2-52P, GABRA2, MITF, AL020994.3, ENSG00000237451,
VSIG10L, HEATR4, DDX60L, TWSG1, ENSG00000226856, ENSG00000257818, RN7SL44P, GET1, ENSG00000226944, SERPINB8, CCDC181, NAGS, PIWIL4-AS1, RNU6-1105P, ESRP1, ENSG00000270896, RPS15AP1, FOXG1, RNU5D-1, AC100835.1, CCDC142, AC134312.1, AC005537.1, C11orf98, RNA5SP46,
PCDHAC1, MMS22L, ETFDH, VSTM2A, RPS19BP1, LINC01361, MIR138-1, AEBP1, RNU6-535P, MARCHF2, LOC107986749, SMPD1, UBB, ENSG00000260900, ARHGAP42, LINC00415, SNX5P1, NEIL1, SLC35C1, ENSG00000218698, ODC1, RRM2B, IGLV2-18, ENSG00000278050, ENSG00000260526,
PNRC2, CIART, ENSG00000266013, IGHVIII-25-1, XPOTP1, PCCB, AC015912.1, NUDT17, GAREM1, AL390294.1, ENSG00000249302, LINC02743, GARNL3, PGCKA1, CCT8, ZNF761, ATP5F1D, MIR219B, MIR4660, HTT-AS, DIRAS2, AC126175.2, LINC-ROR, HMGN1P16, RPS3P4,
AC023830.2, CRMP1, CYP2AB1P, PRDM5, AC010319.3, LINC01249, AC114489.1, ENSG00000214051, LINC02323, AC005906.2, ENSG00000282024, LINC02860, AL445490.1, P3H2, ENSG00000227713, AVPR1A, KIF6, ABCA8, ENSG00000279387, PRSS23, RN7SL530P, RUSC1-AS1, MSH5, TNFRSF13C, SLITRK4,
ENSG00000234350, ENSG00000250309, LOC105373352, FASN, ARHGEF37, FGFRL1, ENSG00000276632, ZFYVE9P1, LOC100421868, NLRP12, HBS1L, ADAD1P2, HS6ST2, MIR1538, OR6B3, MPHOSPH10P1, IL31, AL627171.1, EFEMP1, FBXO21, SNAP29, STK32A, ENSG00000233246, ENSG00000232912, METTL2A,
DPAGT1, ISCA2, CLCN2, MCM2, EMP2, NKD2, CBLL1-AS1, EEF1AKMT2, ABCC4, ENSG00000232218, DDX41, GMPR, EPHA7, AC098614.1, MRPL58, KMT2C, CMPK2, PRSS35, SERPINB9, FYCO1, SCAMP1-AS1, ELOVL6, SNORD27, MRPL28, RBAK,
AL008638.1, SESN1, SLC37A4, APBB2, AL353152.1, PCK1, NBPF1, C12orf42, LINC02944, AC104063.1, ENSG00000223646, GORASP2, SNORD60, DNAJC16, HMGN3, PBRM1, NCF2, MIR663B, SLC25A23, CFAP157, MED31, LRRC37A7P, ENSG00000279678, PPM1K, MIR31,
AC025539.1, JCADP1, KDM2B, AC011603.3, ENSG00000233531, ENSG00000279881, TIE1, ENSG00000279048, ENSG00000259115, GOSR1, RAB22A, HPN-AS1, ENSG00000267432, TF, ENSG00000228616, ALDH1L1-AS2, RGS11, ENSG00000272679, NAMPT, ENSG00000273189, LINC01448, SLCO2A1, ENSG00000234283, IGHD5-24, RPL29P2

Factor: SUZ12 (SUZ12 polycomb repressive complex 2 subunit)
